Set: dnc-3
Species: Caenorhabditis elegans
Database: WormEnrichr library PPI Hubs BioGRID 2018
Set type: interaction partners of the named gene

Genes (11):
pph-4.1 cap-2 arp-1 dnc-2 dnc-1 dnc-5 cap-1 dnc-4 arp-11 dnc-6 arp-6
